# somite (part 4 of 5)

Organism: Danio rerio
Source: Alliance of Genome Resources curated wild-type expression
Aspect: zebrafish anatomy

Undifferentiated mesodermal components of early trunk or tail segments or metameres, derived from paraxial mesoderm; forms myotomes, sclerotomes and perhaps dermatomes.

Genes expressed here, continued:
- mir30d: (Pharyngula:Prim-5, RNA in situ) PMID:23755189
- ppp1r7: (Hatching:Long-pec, RNA in situ)
- ackr3a: (Pharyngula:Prim-5, RNA in situ) PMID:31156639; (Segmentation:14-19 somites, RNA in situ) PMID:31156639; 1 more
- btbd10b: (Segmentation:5-9 somites, RNA in situ); (Pharyngula:Prim-5, RNA in situ); 1 more
- prmt8b: (Hatching:Long-pec, RNA in situ) PMID:23554853; (Hatching:Pec-fin, RNA in situ) PMID:23554853; 1 more
- ldb3a: (Segmentation:14-19 somites, RNA in situ) PMID:16982050; (Segmentation:14-19 somites, RNA in situ); 5 more
- aplnra: (Segmentation:10-13 somites, RNA in situ) PMID:17085078; (Segmentation:14-19 somites, RNA in situ) PMID:17085078
- pbxip1a: (Segmentation:20-25 somites, RNA in situ); (Segmentation:10-13 somites, RNA in situ)
- cav4b: (Segmentation:14-19 somites, RNA in situ)
- lzts2a: (Pharyngula:Prim-5, RNA in situ) PMID:22057270
- prrc1: (Segmentation:26+ somites, immunohistochemistry) PMID:20018846
- ppp3cca: (Segmentation:14-19 somites, RNA in situ)
- ak1: (Segmentation:14-19 somites, RNA in situ)
- rnaseh2b: (Segmentation:14-19 somites, RNA in situ)
- lmna: (Segmentation:20-25 somites, RNA in situ); (Pharyngula:Prim-5, RNA in situ); 1 more
- ndrg4: (Hatching:Long-pec, RNA in situ) PMID:34665878; (Pharyngula:Prim-5, RNA in situ) PMID:34665878; 1 more
- ryr3: (Pharyngula:Prim-5, RNA in situ) PMID:18713863; (Pharyngula:Prim-5, RNA in situ) PMID:22168922; 3 more
- pou3f3a: (Segmentation:26+ somites, RNA in situ) PMID:9507055; (Segmentation:5-9 somites, RNA in situ) PMID:9507055; 1 more
- znf106a (zinc finger protein 106a): (Pharyngula:Prim-5, RNA in situ)
- mcm2: (Segmentation:5-9 somites, RNA in situ) PMID:30329080
- xkrx: (Segmentation:14-19 somites, RNA in situ)
- hspd1: (Segmentation:26+ somites, RNA in situ); (Segmentation:14-19 somites, RNA in situ); 2 more
- dse: (Segmentation:14-19 somites, RNA in situ) PMID:25793894; (Pharyngula:Prim-25, RNA in situ) PMID:25793894; 2 more
- prmt7: (Pharyngula:Prim-5, RNA in situ) PMID:26186943
- tbxta: (Segmentation:5-9 somites, RNA in situ) PMID:34480404
- arrb2a: (Segmentation:1-4 somites, RNA in situ); (Segmentation:10-13 somites, RNA in situ); 3 more
- ntmt1: (Segmentation:5-9 somites, RNA in situ); (Segmentation:10-13 somites, RNA in situ); 1 more
- wdr36: (Segmentation:14-19 somites, RNA in situ) PMID:18469340
- fat1a: (Segmentation:26+ somites, RNA in situ) PMID:15749076
- gemin5: (Segmentation:14-19 somites, RNA in situ)
- tgfbi: (Segmentation:14-19 somites, RNA in situ); (Segmentation:14-19 somites, RNA in situ) PMID:19097068; 8 more
- lrrfip1a: (Segmentation:26+ somites, RNA in situ); (Segmentation:20-25 somites, RNA in situ); 2 more
- btg2: (Segmentation:5-9 somites, RNA in situ); (Segmentation:1-4 somites, RNA in situ); 3 more
- eef1a1l1: (Pharyngula:Prim-25, RNA in situ); (Pharyngula:Prim-5, RNA in situ)
- chst3b: (Segmentation:14-19 somites, RNA in situ) PMID:25793894
- ripply2: (Segmentation:5-9 somites, RNA in situ) PMID:18261720; (Segmentation:14-19 somites, RNA in situ) PMID:25417113; 1 more
- myo6a: (Pharyngula:Prim-5, RNA in situ) PMID:20434959
- mustn1b: (Pharyngula:Prim-5, RNA in situ) PMID:27565701
- myf6: (Hatching:Long-pec, RNA in situ) PMID:18297736; (Pharyngula:Prim-5, RNA in situ) PMID:18297736; 9 more
- apobec2a: (Segmentation:14-19 somites, RNA in situ); (Segmentation:14-19 somites, RNA in situ) PMID:20880495
- ndufa7: (Segmentation:14-19 somites, RNA in situ); (Segmentation:20-25 somites, RNA in situ); 3 more
- ttn.1: (Pharyngula:Prim-5, RNA in situ); (Segmentation:20-25 somites, RNA in situ); 7 more
- coasy: (Pharyngula:Prim-5, RNA in situ) PMID:27892483; (Segmentation:20-25 somites, RNA in situ) PMID:27892483; 1 more
- vegfba: (Pharyngula:Prim-15, RNA in situ) PMID:23454196
- zbtb18: (Pharyngula:Prim-5, RNA in situ)
- dre-mir-30c: (Pharyngula:Prim-5, RNA in situ) PMID:23755189
- prrx1a: (Segmentation:14-19 somites, RNA in situ) PMID:21674688; (Segmentation:20-25 somites, RNA in situ) PMID:21674688
- smyd1a: (Segmentation:14-19 somites, RNA in situ) PMID:25997738; (Segmentation:14-19 somites, RNA in situ) PMID:18231586; 12 more
- lrrfip2: (Segmentation:14-19 somites, RNA in situ)
- shisa2a: (Segmentation:26+ somites, RNA in situ); (Segmentation:20-25 somites, RNA in situ); 2 more
- fabp3: (Segmentation:14-19 somites, RNA in situ) PMID:17480210; (Segmentation:14-19 somites, RNA in situ)
- shha: (Segmentation:14-19 somites, RNA in situ) PMID:25534553
- nkx2.2b: (Pharyngula:Prim-5, RNA in situ) PMID:28887318
- slc39a14: (Segmentation:1-4 somites, RNA in situ); (Segmentation:10-13 somites, RNA in situ); 1 more
- tbx18: (Segmentation:10-13 somites, RNA in situ) PMID:27385009; (Pharyngula:Prim-25, RNA in situ) PMID:12175500; 11 more
- skida1: (Segmentation:1-4 somites, RNA in situ); (Segmentation:14-19 somites, RNA in situ); 2 more
- ephb3b: (Segmentation:20-25 somites, RNA in situ); (Pharyngula:Prim-5, RNA in situ); 1 more
- ackr3b: (Segmentation:10-13 somites, RNA in situ); (Segmentation:20-25 somites, RNA in situ); 6 more
- mir214a: (Pharyngula:Prim-5, RNA in situ) PMID:17220889; (Pharyngula:Prim-5, RNA in situ) PMID:24643020
- pudp (pseudouridine 5'-phosphatase): (Segmentation:14-19 somites, RNA in situ)
- ptk2ab: (Pharyngula:Prim-5, RNA in situ) PMID:11784077; (Segmentation:14-19 somites, RNA in situ) PMID:11784077; 3 more
- polr1b (RNA polymerase I subunit B): (Segmentation:14-19 somites, RNA in situ)
- zgc:113210: (Pharyngula:Prim-5, RNA in situ) PMID:19693699
- dars1: (Pharyngula:Prim-5, RNA in situ) PMID:34872004
- st8sia6: (Segmentation:10-13 somites, RNA in situ) PMID:30709055
- mkxa: (Hatching:Long-pec, RT-PCR) PMID:24814716; (Pharyngula:Prim-5, RT-PCR) PMID:24814716
- si:ch211-113c15.1 (si:ch211-113c15.1): (Segmentation:20-25 somites, RNA in situ); (Segmentation:26+ somites, RNA in situ); 1 more
- cdon: (Segmentation:26+ somites, RNA in situ); (Segmentation:20-25 somites, RNA in situ); 1 more
- sp5l: (Segmentation:1-4 somites, RNA in situ); (Segmentation:14-19 somites, RNA in situ); 5 more
- hdlbpb: (Pharyngula:Prim-5, RNA in situ)
- fxr1: (Segmentation:14-19 somites, RNA in situ)
- im:7151244: (Segmentation:14-19 somites, RNA in situ)
- vwa1: (Pharyngula:Prim-5, RNA in situ) PMID:33015062; (Hatching:Long-pec, RNA in situ) PMID:33015062
- fgf3: (Pharyngula:Prim-5, RNA in situ)
- jmjd6: (Pharyngula:Prim-5, RNA in situ) PMID:26924789; (Hatching:Long-pec, RNA in situ) PMID:26924789
- slc25a16: (Segmentation:14-19 somites, RNA in situ)
- kif5ba (kinesin family member 5B, a): (Pharyngula:Prim-5, RNA in situ) PMID:23684767
- col7a1l: (Segmentation:14-19 somites, RNA in situ) PMID:19007914; (Segmentation:10-13 somites, RNA in situ) PMID:19007914
- slc12a2: (Segmentation:5-9 somites, RNA in situ); (Segmentation:1-4 somites, RNA in situ) PMID:19633174; 2 more
- cdc25d: (Pharyngula:Prim-5, RNA in situ) PMID:17969147; (Pharyngula:Prim-15, RNA in situ) PMID:17969147
- tcima: (Segmentation:5-9 somites, RNA in situ); (Segmentation:10-13 somites, RNA in situ); 1 more
- midn: (Segmentation:5-9 somites, RNA in situ); (Segmentation:14-19 somites, RNA in situ); 5 more
- dmrt2b: (Pharyngula:Prim-5, RNA in situ) PMID:19789708; (Segmentation:14-19 somites, RNA in situ) PMID:19789708
- nars1: (Pharyngula:Prim-5, RNA in situ) PMID:34872004
- fryb: (Segmentation:14-19 somites, RNA in situ)
- wu:fc18c07: (Pharyngula:Prim-5, RNA in situ)
- zgc:103586: (Segmentation:10-13 somites, RNA in situ); (Segmentation:14-19 somites, RNA in situ); 2 more
- efnb1: (Segmentation:5-9 somites, RNA in situ); (Segmentation:1-4 somites, RNA in situ); 2 more
- smpx: (Pharyngula:Prim-5, RNA in situ) PMID:32197943; (Segmentation:14-19 somites, RNA in situ) PMID:32197943; 1 more
- eif4a1a: (Segmentation:14-19 somites, RNA in situ)
- ndufb6: (Segmentation:14-19 somites, RNA in situ)
- limk1a (LIM domain kinase 1a): (Hatching:Long-pec, RNA in situ) PMID:17300993; (Pharyngula:Prim-5, RNA in situ) PMID:17300993
- im:7160493: (Segmentation:5-9 somites, RNA in situ); (Segmentation:10-13 somites, RNA in situ); 2 more
- dnaja: (Segmentation:5-9 somites, RNA in situ); (Segmentation:1-4 somites, RNA in situ); 2 more
- tln2a: (Pharyngula:High-pec, RNA in situ) PMID:26310270; (Pharyngula:Prim-5, RNA in situ) PMID:26310270
- grin2da: (Segmentation:14-19 somites, RNA in situ)
- gjc4b: (Segmentation:14-19 somites, RNA in situ)
- ptenb: (Pharyngula:Prim-5, RNA in situ) PMID:16193492; (Segmentation:5-9 somites, RNA in situ) PMID:16193492; 3 more
- hjv: (Segmentation:14-19 somites, RNA in situ) PMID:21113736; (Segmentation:14-19 somites, RNA in situ) PMID:21283739; 4 more
- qki2: (Segmentation:14-19 somites, RNA in situ); (Segmentation:14-19 somites, RNA in situ) PMID:26727370
- wu:fc24e06: (Segmentation:14-19 somites, RNA in situ)
- tmx2a: (Segmentation:14-19 somites, RNA in situ)
- im:6896270: (Segmentation:14-19 somites, RNA in situ)
- polr1a: (Pharyngula:Prim-5, RNA in situ) PMID:25913037; (Pharyngula:Prim-5, RNA in situ); 3 more
- npm3: (Segmentation:26+ somites, RNA in situ); (Segmentation:14-19 somites, RNA in situ); 2 more
- scube3: (Pharyngula:Prim-5, RNA in situ) PMID:24849601; (Segmentation:20-25 somites, RNA in situ) PMID:24849601; 2 more
- rbm24a: (Pharyngula:Prim-5, RNA in situ) PMID:39323318; (Pharyngula:Prim-5, RNA in situ) PMID:25170925; 11 more
- wars1: (Pharyngula:Prim-5, RNA in situ) PMID:34872004
- grk3: (Pharyngula:Prim-5, RNA in situ) PMID:18815277
- pcna: (Segmentation:14-19 somites, RNA in situ)
- prickle2b: (Segmentation:20-25 somites, RNA in situ); (Pharyngula:Prim-5, RNA in situ); 2 more
- nat10: (Segmentation:14-19 somites, RNA in situ)
- tshz3b: (Segmentation:20-25 somites, RNA in situ) PMID:20108322
- atr (ATR checkpoint kinase): (Segmentation:5-9 somites, RNA in situ) PMID:26908596
- mespab: (Segmentation:14-19 somites, expression assay) PMID:25417113; (Segmentation:14-19 somites, RNA in situ) PMID:25417113
- nifk: (Segmentation:14-19 somites, RNA in situ)
- cspp1a: (Hatching:Long-pec, RNA in situ) PMID:24360808
- arpp21: (Segmentation:14-19 somites, RNA in situ)
- mir3906: (Pharyngula:Prim-5, RNA in situ) PMID:23936160; (Segmentation:20-25 somites, RNA in situ) PMID:23936160
- ccdc80l1: (Segmentation:14-19 somites, RNA in situ) PMID:22384085; (Segmentation:10-13 somites, RNA in situ) PMID:22384085; 1 more
- pink1: (Pharyngula:High-pec, RNA in situ) PMID:19320994; (Pharyngula:Prim-15, RNA in situ) PMID:19320994; 7 more
- llph: (Segmentation:14-19 somites, RNA in situ)
- chchd4a: (Pharyngula:Prim-5, RNA in situ) PMID:30457989
- ftsj3: (Segmentation:14-19 somites, RNA in situ)
- pi4kaa: (Pharyngula:Prim-5, RNA in situ) PMID:19887586
- scn4ab: (Pharyngula:Prim-5, RNA in situ) PMID:16615064; (Hatching:Pec-fin, RNA in situ) PMID:16615064
- hivep3a (HIVEP zinc finger 3a): (Pharyngula:Prim-5, RNA in situ)
- phb1: (Segmentation:14-19 somites, RNA in situ)
- lpla: (Segmentation:26+ somites, RNA in situ); (Pharyngula:Prim-5, RNA in situ); 1 more
- olig2: (Pharyngula:Prim-25, RNA in situ) PMID:33517449
- aldoaa: (Segmentation:20-25 somites, RNA in situ); (Segmentation:14-19 somites, RNA in situ); 3 more
- mdh1ab: (Segmentation:14-19 somites, RNA in situ)
- scube2: (Segmentation:1-4 somites, RNA in situ) PMID:16626681; (Segmentation:20-25 somites, RNA in situ) PMID:16626681
- rpl7l1: (Segmentation:14-19 somites, RNA in situ)
- chst11: (Pharyngula:Prim-25, RNA in situ) PMID:19125692; (Pharyngula:Prim-5, RNA in situ) PMID:25793894; 1 more
- polr3gla: (Segmentation:26+ somites, RNA in situ); (Segmentation:14-19 somites, RNA in situ); 2 more
- camk2n2a: (Pharyngula:Prim-5, RNA in situ) PMID:20925123
- etsrp: (Segmentation:14-19 somites, RNA in situ) PMID:18270322
- csrp3: (Segmentation:14-19 somites, RNA in situ) PMID:18436206; (Pharyngula:Prim-5, RNA in situ) PMID:30826063; 1 more
- hmga2: (Segmentation:14-19 somites, RNA in situ)
- mettl21e: (Segmentation:5-9 somites, RNA in situ); (Segmentation:10-13 somites, RNA in situ); 2 more
- slc25a4 (solute carrier family 25 member 4): (Pharyngula:Prim-15, RNA in situ) PMID:29636379
- nr3c1: (Pharyngula:Prim-5, RNA in situ); (Pharyngula:Prim-5, RNA in situ) PMID:21360790; 2 more
- id:ibd5042: (Pharyngula:Prim-5, RNA in situ)
- rp2: (Hatching:Long-pec, RNA in situ) PMID:26134862
- mical3a (microtubule associated monooxygenase, calponin and LIM domain containing 3a): (Pharyngula:Prim-5, RNA in situ) PMID:21035094
- dnttip2: (Segmentation:14-19 somites, RNA in situ)
- tnni2a.4: (Hatching:Long-pec, RNA in situ) PMID:19602390; (Segmentation:14-19 somites, RNA in situ); 2 more
- ahcy: (Segmentation:14-19 somites, RNA in situ)
- mrpl37: (Segmentation:14-19 somites, RNA in situ)
- camk2a (calcium/calmodulin dependent protein kinase II alpha): (Pharyngula:Prim-5, RNA in situ) PMID:17103413
- cdh15: (Pharyngula:Prim-5, RNA in situ) PMID:23821038; (Segmentation:14-19 somites, RNA in situ); 2 more
- chrd: (Pharyngula:Prim-5, RNA in situ) PMID:20627079
- arap3: (Segmentation:10-13 somites, RNA in situ) PMID:24163130
- mef2d: (Pharyngula:Prim-5, RNA in situ) PMID:10330504; (Segmentation:20-25 somites, RNA in situ) PMID:23789100; 3 more
- pdx1: (Segmentation:10-13 somites, RNA in situ) PMID:16246260
- chpt1 (choline phosphotransferase 1): (Segmentation:14-19 somites, RNA in situ)
- nid1a (nidogen 1a): (Segmentation:14-19 somites, RNA in situ) PMID:31988185; (Pharyngula:Prim-5, RNA in situ) PMID:31988185; 1 more
- nsfb: (Pharyngula:Prim-5, RNA in situ) PMID:26618645
- mir133b: (Pharyngula:Prim-15, RNA in situ) PMID:27471470; (Hatching:Long-pec, RNA in situ) PMID:27471470; 1 more
- popdc2: (Segmentation:26+ somites, RNA in situ) PMID:22290329; (Segmentation:14-19 somites, RNA in situ) PMID:22290329
- scube1: (Segmentation:14-19 somites, RNA in situ) PMID:22609552; (Pharyngula:Prim-15, RNA in situ) PMID:23271740; 2 more
- tpi1b: (Segmentation:14-19 somites, RNA in situ)
- bmp1a: (Pharyngula:Prim-5, RNA in situ) PMID:16824737; (Segmentation:14-19 somites, RNA in situ) PMID:16824737
- slc25a38a: (Pharyngula:Prim-5, RNA in situ) PMID:26821380
- fgfr1a: (Segmentation:5-9 somites, RNA in situ); (Segmentation:5-9 somites, RNA in situ) PMID:19733072; 8 more
- aldh4a1: (Segmentation:14-19 somites, RNA in situ)
- mpc2b: (Pharyngula:Prim-5, RNA in situ) PMID:28397687
- naa10 (N-alpha-acetyltransferase 10, NatA catalytic subuni): (Segmentation:14-19 somites, RNA in situ)
- bop1: (Pharyngula:Prim-5, RNA in situ); (Segmentation:14-19 somites, RNA in situ)
- naa15a: (Segmentation:14-19 somites, RNA in situ) PMID:30502388; (Pharyngula:Prim-5, RNA in situ) PMID:30502388
- lama4 (laminin subunit alpha 4): (Segmentation:14-19 somites, RNA in situ); (Segmentation:14-19 somites, RNA in situ) PMID:16321372
- neurl1b: (Segmentation:14-19 somites, RNA in situ)
- styxl2: (Pharyngula:Prim-5, RNA in situ) PMID:24203884
- hspb8: (Pharyngula:Prim-5, RNA in situ) PMID:18161059; (Pharyngula:Prim-25, RNA in situ) PMID:18161059; 3 more
- eya1: (Pharyngula:Prim-5, RNA in situ); (Segmentation:14-19 somites, RNA in situ) PMID:12070088; 1 more
- desma: (Hatching:Long-pec, RNA in situ) PMID:33820917; (Hatching:Long-pec, RNA in situ); 13 more
- fsta: (Segmentation:5-9 somites, RNA in situ); (Segmentation:5-9 somites, RNA in situ) PMID:10985854; 9 more
- gpd1b: (Pharyngula:Prim-5, RNA in situ); (Segmentation:26+ somites, RNA in situ); 1 more
- blzf1: (Pharyngula:Prim-5, RNA in situ) PMID:27824130
- jun: (Pharyngula:Prim-5, RNA in situ); (Segmentation:20-25 somites, RNA in situ); 1 more
- psip1a: (Segmentation:14-19 somites, RNA in situ)
- ace: (Segmentation:20-25 somites, RNA in situ); (Pharyngula:Prim-5, RNA in situ); 3 more
- wu:fb74g02: (Pharyngula:Prim-5, RNA in situ)
- kirrel2: (Segmentation:14-19 somites, RNA in situ); (Segmentation:20-25 somites, RNA in situ) PMID:30315160
- sgca: (Segmentation:26+ somites, RNA in situ) PMID:29610331
- vdac3: (Segmentation:14-19 somites, RNA in situ)
- gadd45ba: (Segmentation:5-9 somites, RNA in situ); (Segmentation:5-9 somites, RNA in situ) PMID:15623554; 6 more
- thbs4b: (Segmentation:1-4 somites, RNA in situ); (Segmentation:14-19 somites, RNA in situ); 5 more
- nr2f5: (Segmentation:5-9 somites, RNA in situ) PMID:22836912; (Segmentation:10-13 somites, RNA in situ) PMID:22836912; 2 more
- plk1: (Segmentation:14-19 somites, RNA in situ); (Pharyngula:Prim-5, RNA in situ) PMID:20625580; 1 more
- gipc2: (Segmentation:14-19 somites, RNA in situ)
- tbx16: (Segmentation:14-19 somites, RNA in situ) PMID:12126484; (Segmentation:26+ somites, RNA in situ) PMID:12126484; 1 more
- noc3l: (Segmentation:26+ somites, RNA in situ); (Segmentation:20-25 somites, RNA in situ); 3 more
- tmem38a: (Segmentation:14-19 somites, RNA in situ); (Pharyngula:Prim-5, RNA in situ); 3 more
- mars1: (Pharyngula:Prim-5, RNA in situ); (Pharyngula:Prim-5, RNA in situ) PMID:34872004
- setd6: (Segmentation:1-4 somites, RNA in situ); (Segmentation:14-19 somites, RNA in situ); 2 more
- si:dkey-177p2.5: (Segmentation:14-19 somites, RNA in situ)
- nip7: (Segmentation:14-19 somites, RNA in situ)
- hmcn2: (Segmentation:14-19 somites, RNA in situ) PMID:22771579; (Pharyngula:Prim-5, RNA in situ) PMID:20419147
- thsd1: (Pharyngula:Prim-5, RNA in situ) PMID:26822228
- rbm24b: (Hatching:Long-pec, RNA in situ) PMID:31814023; (Hatching:Long-pec, RNA in situ) PMID:25170925; 7 more
- crip2: (Segmentation:20-25 somites, RNA in situ); (Segmentation:14-19 somites, RNA in situ) PMID:24823359; 4 more
- sox9a: (Segmentation:14-19 somites, RNA in situ) PMID:21264220; (Segmentation:10-13 somites, RNA in situ) PMID:22052544; 1 more
- wu:fb39a06: (Pharyngula:Prim-5, RNA in situ)
- smyd3: (Pharyngula:Prim-5, RNA in situ) PMID:25997738
- pcbp2 (poly(rC) binding protein 2): (Segmentation:5-9 somites, RNA in situ) PMID:32007595
- rock2b (rho-associated, coiled-coil containing protein kinase 2b): (Segmentation:5-9 somites, RNA in situ) PMID:21098560; (Segmentation:26+ somites, RNA in situ); 4 more
- popdc1: (Segmentation:14-19 somites, RNA in situ)
- hoxc6b: (Segmentation:14-19 somites, RNA in situ); (Segmentation:20-25 somites, RNA in situ); 2 more
- notch1b: (Segmentation:5-9 somites, RNA in situ) PMID:25230933; (Pharyngula:Prim-5, RNA in situ) PMID:28087636
- pik3r3b: (Segmentation:14-19 somites, RNA in situ)
- pax9: (Pharyngula:Prim-25, RNA in situ) PMID:33256983; (Segmentation:20-25 somites, RNA in situ); 6 more
- gmps: (Segmentation:14-19 somites, RNA in situ)
- pabpc4: (Segmentation:14-19 somites, RNA in situ); (Segmentation:20-25 somites, RNA in situ); 4 more
- slc25a3b: (Hatching:Long-pec, RNA in situ)
- lmo7a: (Pharyngula:Prim-5, RNA in situ) PMID:19035355; (Segmentation:20-25 somites, RNA in situ); 1 more
- fhl1a: (Segmentation:10-13 somites, RNA in situ) PMID:29521230; (Segmentation:5-9 somites, RNA in situ) PMID:23438903; 4 more
- bcl2l10 (BCL2 like 10): (Pharyngula:Prim-5, RNA in situ); (Segmentation:20-25 somites, RNA in situ); 3 more
- rassf8b: (Segmentation:14-19 somites, RNA in situ)
- crabp2b: (Pharyngula:Prim-5, RNA in situ) PMID:15661643; (Pharyngula:Prim-5, RNA in situ); 10 more
- gdf3: (Segmentation:14-19 somites, RNA in situ) PMID:19864492
- crabp1b: (Pharyngula:Prim-25, RNA in situ) PMID:16008556; (Pharyngula:Prim-5, RNA in situ) PMID:16008556
- wnk1b: (Segmentation:1-4 somites, RNA in situ); (Segmentation:20-25 somites, RNA in situ); 8 more
- ephb2a (eph receptor B2a): (Segmentation:5-9 somites, RNA in situ) PMID:19818746
- cited4b: (Segmentation:20-25 somites, RNA in situ); (Segmentation:26+ somites, RNA in situ); 1 more
- cacna1sa: (Hatching:Long-pec, RNA in situ) PMID:19222870
- tmem161a: (Segmentation:14-19 somites, RNA in situ); (Segmentation:14-19 somites, RNA in situ) PMID:17699609
- sipa1l2b: (Segmentation:14-19 somites, RNA in situ)
- pik3c2b: (Segmentation:1-4 somites, RNA in situ); (Segmentation:5-9 somites, RNA in situ); 1 more
- fam3c: (Segmentation:14-19 somites, RNA in situ)
- kyat3.2 (kynurenine aminotransferase 3, tandem duplicate 2): (Segmentation:14-19 somites, RNA in situ)
- si:ch73-43g23.1: (Segmentation:14-19 somites, RNA in situ)
- mylipa: (Segmentation:5-9 somites, RNA in situ); (Segmentation:10-13 somites, RNA in situ); 2 more
- si:ch73-52f24.4: (Segmentation:14-19 somites, RNA in situ)
- sfrp2: (Pharyngula:Prim-5, RNA in situ); (Segmentation:10-13 somites, RNA in situ) PMID:16504595; 5 more
- cdkn1bb: (Segmentation:14-19 somites, RNA in situ); (Segmentation:14-19 somites, RNA in situ) PMID:21147088
- arhgap29b: (Segmentation:14-19 somites, RNA in situ)
- kbtbd8 (kelch repeat and BTB domain containing 8): (Segmentation:14-19 somites, RNA in situ)
- abca1b: (Segmentation:14-19 somites, RNA in situ); (Segmentation:20-25 somites, RNA in situ); 2 more
- drp2: (Hatching:Long-pec, RNA in situ) PMID:18042440
- sb:eu538: (Segmentation:14-19 somites, RNA in situ)
- uqcrb: (Segmentation:14-19 somites, RNA in situ)
- st3gal3b: (Segmentation:14-19 somites, RNA in situ) PMID:25534026
- myod1: (Hatching:Long-pec, RNA in situ) PMID:24814716; (Hatching:Long-pec, RNA in situ) PMID:16650823; 409 more
- ripply1: (Pharyngula:Prim-5, RNA in situ) PMID:27252540; (Segmentation:5-9 somites, RNA in situ) PMID:18261720; 12 more
- zfand5a (zinc finger, AN1-type domain 5a): (Pharyngula:Prim-5, RNA in situ); (Segmentation:20-25 somites, RNA in situ); 1 more
- msh6: (Segmentation:14-19 somites, RNA in situ)
- atp1a1a.4: (Segmentation:14-19 somites, RNA in situ)
- gstm.1: (Segmentation:14-19 somites, RNA in situ)
- sesn1: (Pharyngula:Prim-5, RNA in situ) PMID:17038485; (Segmentation:1-4 somites, RNA in situ) PMID:17038485; 7 more
- lamc1 (laminin subunit gamma 1): (Segmentation:14-19 somites, RNA in situ) PMID:12070089
- carm1: (Pharyngula:Prim-5, RNA in situ) PMID:22016767; (Segmentation:10-13 somites, RNA in situ) PMID:22016767; 2 more
- vegfc: (Pharyngula:Prim-15, RNA in situ) PMID:23454196
- rhot2: (Hatching:Long-pec, RT-PCR) PMID:31824944; (Pharyngula:Prim-5, RT-PCR) PMID:31824944
- eif4a1b: (Pharyngula:Prim-5, RNA in situ)
- hmcn1 (hemicentin 1): (Pharyngula:Prim-5, RNA in situ) PMID:20419147; (Segmentation:14-19 somites, RNA in situ)
- esrp2: (Segmentation:14-19 somites, RNA in situ)
- uts2r3: (Pharyngula:Prim-5, RNA in situ) PMID:30420648
- ddx18: (Segmentation:14-19 somites, RNA in situ); (Segmentation:20-25 somites, RNA in situ) PMID:21653321; 2 more
- bbs9: (Hatching:Long-pec, RNA in situ) PMID:22479622
- myog (myogenin): (Pharyngula:Prim-5, RNA in situ); (Pharyngula:Prim-5, RNA in situ) PMID:18789916; 34 more
- s1pr5a: (Pharyngula:Prim-5, RNA in situ) PMID:26094551
- wwtr1: (Segmentation:10-13 somites, RNA in situ) PMID:26248207; (Segmentation:10-13 somites, RNA in situ) PMID:42207799; 1 more
- nme6: (Pharyngula:Prim-5, RNA in situ) PMID:21394481
- alpl: (Segmentation:14-19 somites, RNA in situ); (Segmentation:26+ somites, RNA in situ) PMID:32770041; 2 more
- sb:cb176: (Segmentation:14-19 somites, RNA in situ)
- dmd: (Segmentation:1-4 somites, RNA in situ); (Pharyngula:Prim-5, RNA in situ) PMID:18713863; 5 more
- gdnfa: (Pharyngula:Prim-5, RNA in situ) PMID:11237470; (Segmentation:10-13 somites, RNA in situ) PMID:11237470
- fam49al (family with sequence similarity 49 member A, like): (Pharyngula:Prim-25, RNA in situ) PMID:27827822; (Pharyngula:Prim-5, RNA in situ) PMID:27827822
- rcc1: (Segmentation:14-19 somites, RNA in situ)
- hs3st1: (Pharyngula:Prim-5, RNA in situ) PMID:17075882; (Pharyngula:Prim-25, RNA in situ) PMID:17075882
- ved (ventrally expressed dharma/bozozok antagonist): (Segmentation:10-13 somites, RNA in situ); (Segmentation:14-19 somites, RNA in situ); 2 more
- gadd45bb: (Segmentation:26+ somites, RNA in situ); (Segmentation:5-9 somites, RNA in situ); 5 more
- efemp2a: (Pharyngula:Prim-5, RNA in situ); (Pharyngula:Prim-5, RNA in situ) PMID:22771579; 7 more
- bmp3: (Segmentation:10-13 somites, RNA in situ) PMID:22876193; (Segmentation:5-9 somites, RNA in situ) PMID:22876193
- cdv3: (Segmentation:14-19 somites, RNA in situ)
- pmp22b: (Segmentation:14-19 somites, RNA in situ); (Pharyngula:Prim-5, RNA in situ)
- dnmt1: (Segmentation:5-9 somites, RNA in situ); (Pharyngula:Prim-5, RNA in situ) PMID:9986732; 4 more
- vcana: (Segmentation:14-19 somites, RNA in situ)
- sema3h: (Pharyngula:Prim-5, RNA in situ) PMID:15939377; (Segmentation:14-19 somites, RNA in situ) PMID:15939377; 3 more
- gli1: (Segmentation:10-13 somites, RNA in situ) PMID:12620981; (Pharyngula:Prim-5, RNA in situ) PMID:19517571; 8 more
- fzd7a: (Segmentation:14-19 somites, RNA in situ)
- sulf2b: (Segmentation:14-19 somites, RNA in situ) PMID:20981828
- pbdc1 (polysaccharide biosynthesis domain containing 1): (Segmentation:14-19 somites, RNA in situ)
- sb:cb166: (Segmentation:10-13 somites, RNA in situ) PMID:19007914; (Segmentation:14-19 somites, RNA in situ) PMID:19007914
- fstl1a: (Segmentation:1-4 somites, RNA in situ) PMID:16890217; (Segmentation:20-25 somites, RNA in situ); 6 more
- arhgef1: (Segmentation:14-19 somites, RNA in situ)
- prdx3: (Segmentation:14-19 somites, RNA in situ)
- wnk1a: (Pharyngula:Prim-5, RNA in situ) PMID:25171174; (Pharyngula:Prim-15, RNA in situ) PMID:25171174; 2 more
- cxcl12b: (Segmentation:14-19 somites, RNA in situ) PMID:17517144; (Segmentation:26+ somites, RNA in situ); 6 more
- chst13: (Segmentation:1-4 somites, RNA in situ) PMID:25793894; (Segmentation:14-19 somites, RNA in situ) PMID:25793894
- mastl: (Segmentation:5-9 somites, RNA in situ); (Segmentation:10-13 somites, RNA in situ); 2 more
- cdx1a: (Segmentation:1-4 somites, RNA in situ) PMID:15708563; (Segmentation:14-19 somites, RNA in situ) PMID:15708563; 1 more
- zdhhc8b: (Segmentation:10-13 somites, RNA in situ); (Segmentation:5-9 somites, RNA in situ); 5 more
- sb:cb134: (Segmentation:20-25 somites, RNA in situ); (Pharyngula:Prim-5, RNA in situ); 5 more
- twist3: (Pharyngula:Prim-5, RNA in situ) PMID:17685477; (Pharyngula:Prim-5, RNA in situ) PMID:19565261; 2 more
- ypel3: (Pharyngula:Prim-5, RNA in situ) PMID:32544203
- mtfr1: (Segmentation:1-4 somites, RNA in situ); (Segmentation:10-13 somites, RNA in situ); 2 more
- atp5mc3b: (Segmentation:14-19 somites, RNA in situ)
- p4ha2: (Segmentation:14-19 somites, RNA in situ)
- tars1: (Pharyngula:Prim-5, RNA in situ) PMID:30902983; (Pharyngula:Prim-5, RNA in situ) PMID:26821951
- prickle1a: (Segmentation:26+ somites, RNA in situ); (Segmentation:20-25 somites, RNA in situ); 2 more
- id:ibd2217: (Segmentation:5-9 somites, RNA in situ)
- plxna2: (Segmentation:10-13 somites, RNA in situ) PMID:24917502; (Segmentation:5-9 somites, RNA in situ) PMID:24917502
- rxrab: (Segmentation:26+ somites, RNA in situ); (Segmentation:20-25 somites, RNA in situ); 1 more
- dldh: (Segmentation:14-19 somites, RNA in situ)
- ndufb10: (Segmentation:14-19 somites, RNA in situ)
- hk1: (Segmentation:14-19 somites, RNA in situ); (Pharyngula:Prim-5, RNA in situ); 2 more
- puf60b: (Pharyngula:Prim-25, RNA in situ)
- kank2: (Segmentation:10-13 somites, RNA in situ) PMID:27292017
- id:ibd5160 (id:ibd5160): (Segmentation:14-19 somites, RNA in situ); (Pharyngula:Prim-5, RNA in situ)
- her1: (Segmentation:10-13 somites, RNA in situ) PMID:25205658; (Segmentation:10-13 somites, RNA in situ) PMID:25170925; 27 more
- myhc4: (Segmentation:20-25 somites, RNA in situ) PMID:27252540; (Segmentation:14-19 somites, RNA in situ) PMID:17699609
- akap1b: (Segmentation:14-19 somites, RNA in situ)
- arl5c (ARF like GTPase 5C): (Segmentation:14-19 somites, RNA in situ)
- acsl4b: (Segmentation:1-4 somites, RNA in situ); (Segmentation:14-19 somites, RNA in situ); 2 more

Identifier: ZFA:0000155
Parent terms: is a anatomical entity; is a portion of tissue; part of trunk
Child terms with annotated genes: somite 1 (17); somite 5 (11); somite 20 (2); somite 11 (6); somite 14 (5); somite 17 (2); somite 2 (17); somite 3 (20); somite 7 (5); somite 12 (5); somite 15 (2); somite 18 (2); somite 21 (2); somite 4 (13); somite 8 (3); somite 10 (4); somite 13 (4); somite 16 (2); somite 19 (2); somite 22 (2); somite 6 (6); somite 9 (3); muscle pioneer (53); migratory slow muscle precursor cell (10); somite border (57)
